Disease: pseudopseudohypoparathyroidism
Species: Homo sapiens
Database: Rat Genome Database disease ontology annotations
Description: A pseudohypoparathyroidism characterized by a lack of resistance to parathyroid hormone or other hormones along with the constellation of clinical features referred to as Albright hereditary osteodystrophy and that has material basis in a mutation resulting in loss of function of the Gs-alpha isoform of the GNAS gene on the paternal allele. This results in expression of the Gs-alpha protein only from the maternal allele.
Identifier: DOID:4183
Synonyms: Albright Hereditary Osteodystrophy without Multiple Hormone Resistance; normocalcemic pseudohypoparathyroidism; PPHP; Pseudopseudo Hypoparathyroidism; pseudo pseudohypoparathyroidism
Parent terms: is a pseudohypoparathyroidism
Evidence codes: EXP inferred from experiment; IAGP association of genotype and phenotype; ISS sequence or structural similarity

Genes annotated directly (1):
- GNAS (GNAS complex locus): EXP from CTD PMID:9506752; IAGP from ClinVar; IAGP from OMIM; 8 more
